# acyl-CoA dehydrogenase activity

Organism: Homo sapiens
Source: Gene Ontology annotations
Aspect: molecular function
Evidence codes: IBA biological aspect of ancestor; IDA direct assay; IEA electronic annotation; IMP mutant phenotype; ISS sequence or structural similarity; TAS traceable author statement

Catalysis of the reaction: a 2,3-saturated acyl-CoA + H+ oxidized [electron-transfer flavoprotein] = a (2E)-enoyl-CoA + reduced [electron-transfer flavoprotein].

Genes annotated directly (11):
- ACAD10 (acyl-CoA dehydrogenase family member 10): enables, IMP PMID:39174697; TAS; IBA; IEA
- ACAD11 (acyl-CoA dehydrogenase family member 11): enables, IMP PMID:39174697; TAS; IBA; IEA
- ACAD8 (acyl-CoA dehydrogenase family member 8): enables, TAS PMID:10524212; IEA
- ACAD9 (acyl-CoA dehydrogenase family member 9): enables, IDA PMID:38086790; IEA; IBA
- ACADL (acyl-CoA dehydrogenase long chain): enables, IEA
- ACADM (acyl-CoA dehydrogenase medium chain): enables, IDA PMID:19224950; IMP PMID:2393404; IEA
- ACADS (acyl-CoA dehydrogenase short chain): enables, IMP PMID:11134486; TAS PMID:2565344; IDA (occurs in liver) PMID:3597357; IEA; 1 more
- ACADSB (acyl-CoA dehydrogenase short/branched chain): enables, IEA; IBA
- ACADVL (acyl-CoA dehydrogenase very long chain): enables, IMP PMID:9461620; IMP PMID:9599005; IEA
- GCDH (glutaryl-CoA dehydrogenase): enables, IEA
- IVD (isovaleryl-CoA dehydrogenase): enables, IEA

Further genes annotated to more specific terms (1):
TECR

Identifier: GO:0003995
Synonyms: acyl CoA dehydrogenase activity; acyl coenzyme A dehydrogenase activity; acyl-CoA reductase activity
Parent terms: is a oxidoreductase activity, acting on the CH-CH group of donors, with a flavin as acceptor
Child terms with annotated genes: glutaryl-CoA dehydrogenase activity (1); long-chain fatty acyl-CoA dehydrogenase activity (5); short-chain fatty acyl-CoA dehydrogenase activity (5); very-long-chain fatty acyl-CoA dehydrogenase activity (5); medium-chain fatty acyl-CoA dehydrogenase activity (8)
